GOBP_VITAMIN_E_METABOLIC_PROCESS
Homo sapiens, MSigDB 2026.2.Hs, GO biological process

vitamin E metabolic process

Exact source: GO:0042360

Members (5):
CYP4F2 CYP4F12 TTPA NPC1L1 NQO1
